Organism: Caenorhabditis elegans
Source: Gene Ontology annotations
Aspect: biological process
Evidence codes: IBA biological aspect of ancestor

Genes annotated directly (1):
- idi-1 (isopentenyl-diphosphate Delta-isomerase): involved in, IBA

Further genes annotated to more specific terms (3):
F32D8.13, mvk-1, Y48B6A.13

GO term: isopentenyl diphosphate biosynthetic process
The chemical reactions and pathways resulting in the formation of isopentenyl diphosphate, an isomer of dimethylallyl diphosphate and the key precursor of all isoprenoids.
Identifier: GO:0009240
Synonyms: IPP biosynthesis; IPP biosynthetic process; isopentenyl diphosphate anabolism; isopentenyl diphosphate biosynthesis; isopentenyl diphosphate formation; isopentenyl diphosphate synthesis
Parent terms: is a phospholipid biosynthetic process; is a isopentenyl diphosphate metabolic process; part of isoprenoid biosynthetic process
Child terms with annotated genes: isopentenyl diphosphate biosynthetic process, mevalonate pathway (3)
